Extrahepatic biliary duct atresia
Homo sapiens, Human Phenotype Ontology gene annotations

Atresia in the extrahepatic bile duct.

Identifier: HP:0005242
Synonyms: Biliary atresia, extrahepatic
Parent terms: is a Biliary atresia; is a Abnormal extrahepatic bile duct morphology

Genes with this phenotype in their diseases (1):
- LONP1 (lon peptidase 1, mitochondrial): CODAS syndrome (ORPHA:1458, occasional)
